# PC(18:3(6Z,9Z,12Z)/18:3(9Z,12Z,15Z))

Organism: Homo sapiens
Source: Harmonizome dataset HMDB Metabolites of Enzymes
Set type: metabolite
Association: protein-metabolite associations by manual literature curation
Measurement: association by literature curation

Genes (77):
ATP11B, ATP8B4, PLD4, PLD1, PLA2G4B, PITPNM2, PLSCR5, PITPNM3, ATP8B3, ATP8A2, PEBP4, PLA2G6, ATP8B1, PLA2G4A, PLA2G4C, PCTP, PLSCR4, PLD2, ATP10A, PLA2G12B, PLB1, PLCD3, LCAT, PLA2G2F, PLSCR2,
ATP8B2, PTDSS1, PLD3, PLSCR1, PLA2G5, ATP10B, LPCAT2, PLA2G12A, SGMS2, PLA2G4D, SCGB1A1, LYPLA2, ATP10D, PLD6, PLA2G3, LPCAT3, MOGAT2, BDH1, PLA2G15, PLA2G2A, PLA2G2E, PLA2G1B, PITPNM1, CEPT1, ATP11C,
PITPNA, LYPLA1, PLA2G2C, PEMT, LRAT, CLC, PLA2G4E, PLA2G10, PLSCR3, PNPLA6, PLA2G2D, APOA5, ATP11A, PLA2G4F, PCYT1A, PEBP1, PLTP, ARFGAP1, ATP9A, ABCB4, LPCAT1, CHKA, PITPNB, CHPT1, ATP8A1,
PCYT1B, SGMS1

Link: http://www.hmdb.ca/metabolites/HMDB08173
